Organism: Homo sapiens
Source: GenCC gene-disease validity submissions

Genes (1):
- MOCS1 (molybdenum cofactor synthesis 1): definitive (autosomal recessive, Ambry Genetics); definitive (autosomal recessive, ClinGen) PMID:9634514 PMID:9731530; strong (autosomal recessive, Labcorp Genetics (formerly Invitae)) PMID:252150 PMID:9921896; definitive (autosomal recessive, G2P); 2 more

Disease: sulfite oxidase deficiency due to molybdenum cofactor deficiency type A
Identifier: MONDO:0009643
